Relations of Homo sapiens WFDC10B in curated interaction databases, through Pathway Commons

WFDC10B interacts with KRTAP10-3 (BioGRID) [PMID 25416956]; UBQLN2 (IntAct/BioGRID) [PMID 32296183].